NANOGP8 (Nanog homeobox retrogene P8)
Homo sapiens, ChEA3 tissue library, hematopoietic

Content: genes co-expressed with the factor in samples of this tissue

Co-expressed genes (300):
RP1-273P12.1, RP4-700A9.1, EEF1DP4, RP11-813P10.1, RP3-425P12.4, ERAS, GBA1LP, CTD-2024I7.1, NECTIN3, KCTD9P4, RPLP1P13, CTC-278L1.1, GMDS, RPS4XP14, SEC24B, RP11-263K19.8, RP4-744I24.4, OSBPL10, XXBAC-BPG181B23.6, CASKP1, SSX4, SSX4B, CDH12P1, CDH12P3, RP11-974F13,
FABP5P10, AC109638.1, ELMO2, LL22NC03-30E12.13, NFATC4, SOCS1, KLHL13, PTMAP4, UBE4B, AC003002.4, GTF2E1, RP11-973N13.2, RPL23AP81, RP11-608O8.2, FER1L6, NUTF2P6, FAM91A1, KDM6A, SRGAP2D, AC016292.3, RAVER2, RELCH, RP11-236F9.2, ZNF732, BTF3P8,
HAUS1P3, BTF3P12, SNN, PLCB1, ASAP2, VTCN1, RP11-312P21.2, CNTF, TRBV10-2, HMGXB3, AADACL2, OFCC1, DNAJA1P2, RP11-56B16.2, HTR1DP1, FAR2, NOXRED1, KCTD9P1, COPS7B, RP11-142C4.5, EMC9, TUBG1, ELOVL6, PRKAA1, SECISBP2,
CLCN3P1, DIPK1A, DNASE1L1, ANKHD1-EIF4EBP3, CEP135, EPC1, RRP8, RDH10, RLIM, RAC1P7, FNTB, PHACTR1, STAM, TMED7-TICAM2, UCN, ZNF331, ASB8, RTCA, TTC19, UMOD, RP3-522J7.5, CR1L, KLHL18, SAXO2, LSM8,
SKIL, CA2, PRR13P1, DAB2, AK4P1, AP000347.4, BEND3, MDN1, PDK3, HTR2B, APPL1, PPIEL, IGSF10, RP11-1174L13.2, PKMP4, GNAT2, TMEM191B, TESK2, AC004941.5, SATB1, DDX20, GPD2, ZNF587, RP11-544M22.13, SLC27A6,
ZNF426, RAB33A, CHAC2, NXF1, E2F8, SCML2, RP11-476C8.2, TINF2, C1orf198, TTF1, ORC2, ETNK1, DUS1L, HIF1A, NUP88, NUDCD2, SDCBP, DEDD, RFC3, CH17-128G5.1, NDST4, GLP1R, ITPKC, KNOP1P4, MLF1,
PEBP1P3, MYL11, NHLRC2, DUTP7, PZP, RP13-1056D16.2, EEF1DP8, ANKRD36, WDR81, TPTE2P5, FANCD2P2, ZNF254, EIF4G3, PHC3, OTUB1, YWHAQP6, CDC42BPB, TMEM140, RP1-52D1.1, DTNB, EVX1, ANKRD28, NKX1-2, KRT8, DIO3,
SALL1, CDIN1, KCNT1, DHRS2, PLPP4, LIN28A, NPIPP1, SLCO2A1, YIPF6, SOX17, OR7E101P, PEX1, STAC, KRT8P41, AC016727.3, MYL7, PODXL, KRT16P1, KRT16P2, RPP38, PRTG, CLDN6, ITGAV, DNAJC11, ST3GAL1,
PIGF, PTGES3P1, TLCD5, SPRY2, ZNF362, SHISA6, AEBP2, MBLAC1, KRT16P3, EFHC2, SS18, SPMIP4, ICE2, NTS, PGM2L1, TCF21, ASXL1, GALNT14, FTH1P2, IRS4, OR5H5P, MAD1L1, RBMS3, NEXN, FBN2,
SFRP2, ETNK2, ERCC1, RP11-181C21.4, WASHC2C, HAAO, DOCK5, APH1B, ODAD4, POLR1F, ARHGAP40, SP5, SP6, SRGAP2, FDPSP4, SLC37A2, ABCC1, RP11-452J6.2, MLLT3, CSMD3, YARS2, SEC22A, NEK9, STK32C, PARN,
ATIC, SELENOF, RPL23AP66, RPRM, DCLK2, CENPI, ZIC3, PPP6R3, PTBP2, TSPAN14, RP11-526D8.7, LRRN1, HAND1, RPL12P48, DDIAS, KIN, EPGN, BAMBI, APLNR, GJA1, LHX1, CH17-64J14.6, DDX18P6, PTPRH, NGRN,
NPEPPS, TPK1, SEC63, SFR1P1, NUTF2P7, PEX39, MATN3, C1GALT1P3, NKAIN2, KLHDC7A, HLTF, PGM5, RP1-102G20.2, MR1, COL11A1, LRRC7, RASSF9, USP9X, MARCHF2, TMED7, ITLN2, RP11-665C16.1, BMP4, P2RX5, TACR2
